Regulator: Nr3c2 (nuclear receptor subfamily 3, group C, member 2)
Species: Mus musculus
Database: RegNetwork

Targets (19):
Fxyd2, Kras, Atp1a4, Scnn1a, Scnn1b, Hsp90ab1, Sgk1, Atp1a2, Atp1a3, Atp1b4, Tsg101, Ubc, Atp1b3, Fxyd4, Scnn1g, Stub1, Atp1b2, Atp1a1, Atp1b1
